ALPK1 (alpha kinase 1)
Homo sapiens, KEA3, PhosphoSitePlus 2021 library

Content: substrates from PhosphoSitePlus

Substrates (1):
- TIFA (TRAF interacting protein with forkhead associated domain)
